Gene set: positive regulation of translation (GO:0045727)
Species: Drosophila melanogaster
Database: FlyEnrichr library GO Biological Process 2018
Set type: genes annotated to a Gene Ontology biological process

Genes (35):
Atx2 aub bol CG4612 CG4866 DENR Dp1 eEF5 eIF4E3 Fmr1 hoip Hrb27C Hrb98DE lark MCTS1 mTerf3 mxt orb orb2 osk P32 pAbp Pi3K92E Polr2D Polr2G
PQBP1 pum Rheb RpS9 stau Suv3 Tcs3 tyf Upf3 vas
